# MTF1 (metal regulatory transcription factor 1)

Organism: Homo sapiens
Source: ChEA3 tissue library, prostate
Content: genes co-expressed with the factor in samples of this tissue

Co-expressed genes (300):
RP11-244H3.4 CYB561D1 XKR8 TNFRSF8 KCNA2 ADORA3 ZNF683 STK40 KCNA3 PARS2 ZFP69B CD101 ELOCP19 TSSK3 C1orf162 RP11-767N6.2 PTPN22 SPATA1 GTF2B CCDC17 RSBN1 WDR47 ZSCAN20 DYNLT4 CD58
TLCD4-RWDD3 STXBP3 ZFP69 MASP2 MYCL TAL1 RP11-345P4.6 KCNAB2 GFI1 CD2 GPATCH3 RP11-58A11.2 RRAGC LLNLF-173C4.2 PYHIN1 GPR61 RP5-864K19.6 RPS15AP10 CPLANE2 LCK KTI12 SVBP ARMH1 GBP5 FRRS1
SNIP1 SLC30A2 CIROZ TFAP2E SMIM1 LZIC RBP7 SLC1A7 CTBS GMEB1 ATG4C PPM1J RP11-490K7.4 FAM229A BMP8A NPPA ALX3 SPAG17 FCGR1BP SLC71A1 ST6GALNAC3 RP5-1052I5.2 SLC22A15 DCDC2B TRMT13
ANO7L1 FOXO6 NAP1L4P1 DDX11L9 RHBDL2 TSEN15P2 FAAHP1 THEMIS2 INKA2 C1orf52 ZNF691 PAFAH2 SMIM12 EFCAB7 STX12 AMIGO1 ATXN7L2 RP3-476K8.4 RHCE SMAP2 RSPO1 CCDC163 APOC1P1 TMIGD3 SYT6
RP4-740C4.5 CD53 ANKRD13C-DT FHL3 CIMAP2 C1QTNF12 RP11-182I10.1 OR7A5 RPEP3 TMEM167B MDS2 EXTL1 TRIM62 LAPTM5 SLC2A14 CD160 ZMYM6 RP11-182I10.2 NADK MCOLN2 EPHX4 ANKRD55 AGO4 RP11-4K3__A.3 DENND2D
TP73 ZMYND12 TNFRSF1B KYAT3 CAGE1 PLPPR4 CD52 RP11-231P20.5 CA6 HSD3BP4 RNF19B RPL5P4 RTCA RP4-635E18.9 FNDC7 MED18 PTGES3P1 UBXN10 FTH1P1 SLC2A3P2 ERICH3 MMEL1 FTH1P22 BTF3L4P2 CORT
PPP1R8 PRDX3P2 TNNI3K PDZK1IP1 PADI2 RP1-125I3.4 COL24A1 SLC5A9 C1orf50 PKN2 TEKT2 OXCT2 ZNF736P9Y DCLRE1B UTS2 MYBPC3 RP4-803A2.2 BEST4 FPGT KRT18P57 GAPDHP33 AP4B1 S1PR1 AMPD2 TRNAU1AP
RWDD3 ST7L WNT4 RP11-460I13.6 GJA9 PRDM14 RPS15AP6 YRDC BCL10 OSCP1 CYP21A1P VTCN1 IL6R MTF2 TERB2 AKIRIN1 CAMTA1 PLA2G2D HENMT1 EXO5 PAX4 TMA16P2 GNAI3 FCRL6 TMEM221
DIRAS3 DDX11L1 SEPTIN14 BEND5 FOXD2 GIPC2 TEX38 KIF17 CFAP276 CALML6 ST3GAL3 TOE1 RP4-641G12.3 TTC22 CPLX4 FGR TMEM53 RP11-486B10.4 RP11-335E14.1 NDE1P2 ANKRD34A RPS6KA1 RP5-1155K23.4 GPBP1L1 PLA2G5
EFCAB14 NOC2LP2 SLC25A34 RP11-201O14.1 AL445183.1 LSM10 CENPS-CORT ZNF215 BDKRB1 OR6K1P IQCC RAB42 SIKE1 DNAJC6 RP4-730K3.3 HPCAL4 DNAI3 SPATA21 CAP1 PTAFR SLC35E2A BCL2L15 A3GALT2 PIK3CD NUDT17
CIMIP5 UBIAD1 AGMAT PPIEL OTUD6A DPYD CTRC UBE4B MIER1 FCRL2 FAM167B IL23R FCRL1 RP1-39G22.4 DRAM2 ACTG1P20 IFNLR1 MECR AKR7L ZSWIM5 FBXO6 MPL FAM110D ZDHHC18 TRIT1
CC2D1B UBE2V2P3 RP11-275F13.3 LURAP1 TPRG1L HIPK1 TAF13 RP11-5P18.1 SLC66A1 TMEM39B TTBK1 VAMP3 FNDC5 FPGT-TNNI3K MRPL53P1 AUNIP HSD3BP5 TBX15 RPS26P15 RP4-713B5.2 SNTG1 PGAM1P11 AKR7A3 PPP1R8P1 RP5-994D16.12
